# zygotic specification of dorsal/ventral axis

Organism: Homo sapiens
Source: miEAA, miRPathDB GO Biological process mature

microRNAs (1):
- hsa-miR-203a-3p
